Factor: ZFP41 (ZFP41 zinc finger protein)
Species: Homo sapiens
Database: ChIP-Atlas target genes
Method: ChIP-seq peaks within 1 kb of the transcription start site, averaged over public experiments; at most 1,000 genes are listed

Genes ranked by mean peak score (1000):
NPAS4, IQSEC3, XKR7, HTR5A, RANBP3, MTRNR2L2, RAB37, CPLX2, CELSR3, LEMD3, GLRA1, MTRNR2L8, BARHL1, CEP295, GCFC2, CHGB, SLC7A6OS, PRMT7, POLR2J3, STX16, L1CAM, MAPK8IP2, HEMK2, KDM3A, TXNL4A,
RBFA, WDR36, SNAP25, PTPRS, KATNA1, AATF, EPHA10, ANKRD36, RFC1, UTP11, PIK3R3, PCNA, ODC1, RBM28, MFF, H4C12, CMTR2, CDIP1, SAYSD1, PMS2, AIMP2, IKZF3, MTF2, WTAP, SOD2,
HPCA, EVI5, ABCC6, UNC80, ENOSF1, HDAC2, DTD2, LHFPL5, UBE2Q1, E2F6, ANKRD36C, MED23, SRP19, SLC25A36, HBQ1, DHX40, EFCAB13, H4C15, H4C14, KANSL3, PMVK, FANCL, SCFD1, ACAD9, TIGD1,
EIF4E2, MRPL21, IGHMBP2, EBAG9, AGPS, NOC3L, FMNL3, TMX3, CCDC102B, PAFAH2, LRP2BP, ANKRD37, SCGN, DCP1A, PGRMC2, DHRS4L2, USP14, PET117, KAT14, AIP, TINF2, PRKDC, MCM4, DIABLO, TEX19,
PTP4A2, CDC16, RPL37, DDX1, ITPRID2, FAM227B, DTWD1, RAD50, NHLRC1, DNAJC11, NTSR2, CERS6, ZCCHC7, KLF11, CKLF-CMTM1, CKLF, TUBGCP3, DCAF10, GMCL1, SRSF7, EZH1, CCNL1, RNF227, RABGGTA, TRIM44,
CYB5R4, USPL1, SLC25A21, HMGB1, CAP2, HECTD1, TCAIM, NBPF1, RMND5A, SNRPB, MIPOL1, NDUFAF5, HDAC4, ESF1, ZSCAN30, CYP4F11, NEURL2, CTSA, SLBP, AP3S2, VPS29, RAD9B, CASC3, LUC7L, RPL37A,
EPM2A, RPL31, MRPL17, USP37, NANP, LTV1, CNOT9, PPP1R3C, FAAP20, TMEM106B, TMEM242, PTDSS1, MTERF3, SNRPB2, PHF3, POLE4, MIA2, NDUFS7, C7orf25, PSMD3, THUMPD3, THOC3, TBC1D13, POLR2C, ZNF337,
ASNSD1, ASDURF, RNF130, NAGK, RPL5, SRRM3, GOPC, ZNF527, SCAPER, CCDC92B, SPOP, OGDHL, LCLAT1, C14orf119, ACIN1, H1-2, TM9SF1, PIGF, CRIPT, MTHFD2, PNPT1, NOL7, MRPL44, CBFA2T2, DHDDS,
MRPL3, STK25, FAN1, NME6, VGF, SRSF1, SLC39A3, SF3A2, PLEKHJ1, ZKSCAN2, NPRL2, CYB561D2, ABCA3, SGTA, ANO10, ABHD5, SST, H4C11, TRIP4, FUS, VRK2, GTF3C3, DNAH14, SNRPD1, NSUN5,
ZNF84, LRRC59, THNSL1, RSPH3, CCDC83, HDDC2, ZNF260, EIF2B3, SLC25A10, PEX3, ADAT2, TRMT6, MCM8, ZC3H6, TMEM186, TATDN3, PMM2, OSBPL8, NSL1, IPO4, SRP54, GDAP1L1, ZNF391, TOLLIP, NRL,
DCAF11, C10orf88, ODAD2, VWC2L, ZFYVE27, COL6A1, PBLD, LOC112694756, HNRNPH3, NHEJ1, RIOK1, GDAP1, CAGE1, ANKRD36B, NPPB, NDUFA12, HMGA1, NR1D1, SLC44A1, SPMIP6, TMEM14A, CTR9, ARL6IP1, MED31, EXD1,
CHP1, C17orf100, MOB4, FOXJ3, RIMOC1, BRMS1L, MRPL58, KCNK12, WDR43, TMEM230, ZNF219, UTP18, TOMM5, MBTD1, CDK5RAP3, RSPH4A, NXPE3, XRN2, ARFGAP3, HMGN3, EBPL, CISD1, GNPDA2, CCDC66, BCL7B,
AHI1, ZNF383, VPS16, IFT70B, TMA16, PCED1A, LATS1, LAMP1, PTPN4, FBXL17, AKAP11, PAXBP1, NUP62, IL4I1, ATF5, AKAP10, H4C3, DCUN1D5, HEATR5A, CCNI, MBNL1, FAAH, PKP4, DNAJC10, OSGEPL1,
MBIP, FAM24B, COX18, RAB10, ZNF23, LDHA, FAM177A1, FAM120B, GINS1, THUMPD1, SNX5, MGME1, GTF2H2C, GTF2H2, XKR9, SMG8, PMS1, ORMDL1, NDUFS3, LACTB2, KBTBD4, DDX18, UBR2, TASOR, RNASEH1,
RAB3GAP2, WDR35, THUMPD2, SCAND1, PGBD5, ZNF292, SPG11, RDH14, RBM18, MRRF, LMCD1, GRM1, NUS1, HES3, OPA1, GLS2, ZNG1E, ZNG1C, WASHC2C, SPHK1, SMPDL3A, SCAF11, HES6, TMEM268, RBM45,
LDAH, DNMT3A, AK2, NGDN, ENO1, EIF3B, MTMR2, SLC35A3, RUVBL1, RRP1B, HSF2BP, EEFSEC, TOB1, MAPK8, TRMO, NME1-NME2, NME1, RPLP1, NDUFAF1, RTF2, GOT2, GCA, ETNK1, ELOVL3, ZNF565,
ZNF146, NUP153, LACC1, HEXIM1, FITM2, DNAJC6, CCDC122, ZNF843, SRSF2, MFSD11, G2E3, ZNF773, SEH1L, DNAJC19, COPS7B, USP40, RBM12, CPNE1, MRPS35, RPS7, INTS12, GSTCD, PDP2, MSH5, MRPS5,
ESYT3, DHRS4, ZNF638, STAT3, FAM228B, MMAA, HARS2, HARS1, CPPED1, TRPC4AP, TBC1D19, HBS1L, ACYP2, RALGAPA1, CRNKL1, CPQ, CFAP61, TOMM34, TBCD, NOP14, GRK4, STARD4, MOGAT1, BCL7C, PRR3,
GNL1, COMMD1, TAF1B, SNAI1, SECISBP2, CCNC, AJUBA, ZFR, PPP1CB, PDCD2L, KPNB1, SDHAF4, CNPY3, CHD8, USP30, UBE2D3, DYNLT2, TCFL5, POLR3E, ERMARD, DNAJA2, CISD2, ADGRG6, TTPAL, SUGCT,
STMN3, RANBP2, MPLKIP, RRN3, GINS3, SEC23A, MRPL53, DBP, C2orf42, SMIM26, CDC27, SLX4IP, NAA20, ZNG1F, RWDD1, RPL10A, PRORP, PPP2R3C, COPS7A, ACTL6B, DCP1B, CSTF1, AURKA, ATP5F1E, ALKBH3,
TSEN54, NUBP1, LRP6, CASKIN2, RPS20, MRPL40, MARCHF4, HIRA, GMNN, STAT6, NUDT15, NDUFB2, MRTFB, ZNF583, ZNF451, TOR1AIP1, TMEM248, PLEKHM3, ZBTB4, PTPRN, POLR2A, MESP2, FRG1, CRLS1, CEBPZ,
ZSCAN12, OXA1L, STEAP1, RIF1, LOC100287896, LIPT2, CDK5RAP1, LRRC37A3, GPR137, EEF1AKMT1, CTNNB1, ZKSCAN8, STX18, PHF20, MLH3, FGFBP3, TANK, PLS1, MMP24, MFAP3, FAM114A2, ERLIN2, CEP192, ASGR2, NET1,
MMADHC, FDXACB1, EIF3CL, EIF3C, DDX19B, CFAP68, ANK1, ABCF1, VTA1, TTC32, TMED4, NMBR, TSLIG3A, BPHL, ANKAR, UQCC1, PRKAR1A, CAPN7, COG7, CSE1L, CCDC88A, C15orf61, MLKL, LANCL1, CPS1,
COMMD9, COMMD10, ZNF644, RSRC1, PRMT5, IRF9, FRA10AC1, CLN5, CACYBP, WASHC2A, STT3B, SF3A3, PCID2, MYLIP, MRPS31, CUL4A, SVOP, MTHFD1, COCH, CFDP1, RASD2, ASCC3, TUBA1B, RRP15, PDE1C,
GOSR2, GORASP2, EXOSC6, CIC, ATXN1L, AGL, ZNF628, TPD52L2, SPAG4, SOS1, ARHGAP5, TRA2B, SLC12A5, PREPL, NADK2, KDM1A, CAMKMT, C16orf46, BBS5, ATP7B, ALG11, ZNF566, ROMO1, NFS1, AAR2,
ZSCAN26, SC5D, RCBTB2, FBXO33, SLC25A28, RPIA, RMDN2, KIZ, FANCD2, DPY19L4, ZNF501, YTHDC1, UGGT1, UBAP2L, MTHFS, KDM8, LTAP1, XYLB, WDR48, SULT6B1, SCN11A, PHOSPHO2, PC, CHRNB2, CEBPZOS,
CFAP210, SCAND3, TDRKH, POLR3G, PHF1, PALB2, NUDCD3, MBLAC2, GBA1, DCTN5, ZNF180, ERCC6L2, CALM1, TTLL4, OLA1, SLC30A6, SETD6, NFATC3, NDUFC2-KCTD14, NDUFC2, CPNE4, POLR3B, NSA2, MTIF2, HSPE1-MOB4,
HSPE1, HSPD1, GFM2, APMAP, ZNF248, WDR89, SLC35F5, NREP, SLX9, CSDE1, CRH, CCDC137, UCHL3, SRSF6, KAT5, COMMD6, ZNF778, SMG7, SLC35A5, SIK2, PFN2, NID1, MARCHF8, LARP1, DNA2,
ATG3, WFDC3, UBE2Z, RBM7, RBM34, MTX2, MSH2, MAP2K2, ESCO1, DYRK4, DNTTIP1, C11orf71, AGK, ABT1, TENT4A, SLC25A13, MRPL39, MED4, KIAA1586, CDKN2C, CDCA7, CD320, CD302, PUM2, EBNA1BP2,
CFAP57, SLC3A2, L3HYPDH, JKAMP, ZNF397, THAP6, PAFAH1B2, MARCHF7, KMT2D, KCTD13, ANAPC10, ABCE1, UTS2R, TRDMT1, PSMD5, PODXL2, MPHOSPH10, MCEE, LTA4H, KRI1, EEA1, DDX56, USP47, TBC1D15, SUGP2,
STAT1, MITD1, DENND6A, ARMC6, TRMT61B, PCK2, OPRM1, HERPUD2, CLK1, CHRM4, BAZ2B, MZT1, HNRNPDL, ENOPH1, CCDC59, CCDC150, BORA, BAG2, AKR1A1, WASHC4, PGLS, NUP50, HIBCH, CAPRIN2, C4B_2,
C4B, B3GAT3, FAABTP, TIMM22, SLC7A5, RPS6, SACK1D, ATIC, USP4, TMEM98, COPS6, COMMD8, ALKBH2, USP15, SGF29, PPP1R3D, PDHB, H3C15, H3C14, FAM217B, DLD, SEC14L1, CCT2, ZNG1A, ZFP1,
WDHD1, SOCS4, NOB1, IST1, GDI2, DUS4L-BCAP29, DUS4L, COG5, BAZ1A, ZMPSTE24, STEAP2, RBBP5, NRBP1, NCOA3, MSL2, EFHD1, CCDC146, MTRFR, ZC3H14, SDHAF3, PCCB, DCPS, SOWAHC, SEPTIN10, ALG8,
UBAP2, RPP38, POLE3, G6PC3, CNTRL, C9orf43, C5, TTI1, RPRD1B, PSME3, PPAT, PAICS, NUF2, NFE2L2, FAM133B, EAPP, ZFPM1, DYNLT4, RTTN, POGK, MC1R, LTBR, E2F1, BTBD19, ATP6V0A1,
ZNF783, TRIM33, TFB1M, SF3B6, PNPO, PCMT1, METTL5, CTXN1, ACSL3, ZNF354B, TXNDC5, PSMD7, HNRNPF, HEXA, DHX9, CENPA, AXIN2, SNU13, SHQ1, PPIH, ZNRF2, ZNF627, TTC33, RAE1, PTPRU,
MARS2, KIF2A, EML4, DCLRE1C, CHGA, ZNF571, ZNF540, RAMAC, MTLN, METTL9, HOMEZ, HACD3, BAIAP2, NOAZFP, ZCCHC3, MDM4, LAMTOR5, KHDRBS1, GATAD2A, CLCN7, CIMIP6, AGGF1, THAP5, RTN4, POLR1B,
NEK3, KIAA1958, DNAJB9, HSDL2-AS1, AGPAT5, UFL1, SLC38A1, RETREG2, MTHFD1L, MORN2, GCHFR, FEM1B, DHX57, CNPPD1, CCDC138, ATP5MC3, UGGT2, UBR4, TPM3, SCOC, CDC73, PEX39, ATXN7L2, ZC3H8, TMEM14B,
SNF8, MLXIP, IL1RAP, CCT4, ZNFX1, ZNF420, TSLIG1, TRAF6, TMEM18, RBBP4, RAG1, PYURF, PRPF38B, PIGY, NOP9, HNF4G, HERC3, FUT8, DHRS1, CLTC, ATP5MC2, AMACR, ZSCAN22, ZNF438, RBL1,
NUP54, MTERF1, MEST, GOLIM4, ATXN2L, AIG1, ZBTB35, SMG1, PSMF1, ORC2, MEX3C, EPOP, CETN3, C6orf136, TMEM267, RMP64, GTF2H2C_2, FIGNL1, XRCC5, TTC9C, PCIF1, PARP9, MXD1, IARS1, HNRNPUL2,
DTX3L, AURKAIP1, UQCC2, SAR1B, PTEN, PLD6, ORC5, LENG8, KLLN, ARL2BP, SRFBP1, RFK, NCOA5, LONP1, GPCPD1, CATSPERD, ALG1, ZNF850, USP31, STXBP2, SLC25A26, SEC11A, EXOSC5, ETFA, BCKDHA
